Organism: Mus musculus (genes given as human orthologs)
Source: Harmonizome dataset Allen Brain Atlas Adult Mouse Brain Tissue Gene Expression Profiles
Set type: tissue
Association: gene-tissue associations by differential expression of gene across tissues
Measurement: gene expression by in situ hybridization

High expression (1071):
SLC35A5 AXDND1 ZMYM6 AP1S2 CA9 GP1BB FAM174A LRIT2 SLX4IP MYBPH CLDN7 KIFC2 CFAP44 ONECUT1 GSTO2 LRRC43 LOC728763 GRM7 CXCR4 RDH10 DNAAF3 DUSP11 FBXL13 HELT CCL28
OR1N2 IL18RAP FFAR2 SLCO4C1 TRIM21 GOT1L1 LRRC36 TMEM212 BATF3 ANKUB1 GJA1 CCSER1 BICD2 C4orf46 RIOK1 CFAP100 KAT8 SH3YL1 ZBTB7B LAMP3 OPRL1 DNAH12 CHSY1 SBK3 DYNLRB2
ZNF773 SPPL2C DOP1B NAP1L5 ZFYVE16 SEPTIN5 DZIP3 PISD DNAH2 YTHDC2 TTC16 LDLRAD3 RAB9B MIS18BP1 FEZ1 AMN1 PLSCR5 PPIL6 ZFP62 TTC7A CUBN AHCTF1 DRC11 SERPINE2 SLC2A4
CACNA1S DYNLT4 C20orf96 AK7 FRMD4A KCNMB1 OR51E1 CCDC180 FXR2 LRRC46 MEIOC TAS1R1 OGFOD1 ALDOB FLYWCH1 JPH2 SLC2A2 RASSF9 PDLIM7 UBL4B ATE1 FAM149A SGPL1 SRFBP1 BMP4
TTF2 SIRAL2 KRT39 COL16A1 CMA1 CASP8 PKIA FDXACB1 SLC8A3 LIG4 KMT2E ENTPD2 ANGPTL4 UBE2E1 TBCE RDH12 CEP162 NIM1K CCDC191 DDX21 DUSP2 PRR18 SLC26A3 RSAD1 RHBDD1
SUSD2 TMEM117 CYP2J2 SPAG8 SPAG6 NPM3 DOK2 VWA5B2 MYCBP2 PRDX6 MORC3 C16orf46 OR13C8 RPL10 RIC1 FMO5 L3MBTL1 STAT6 OPHN1 NPFF IGDCC3 MICB MYO7A PANK4 NIPSNAP1
TBKBP1 SMIM5 FBXO4 EFHC1 BEGAIN ADH4 TMEM33 OR4D6 CFAP157 COL15A1 RNASE12 TTC12 DLEC1 ANKRD10 ZSCAN26 ZBTB2 SLC25A21 DONSON FLNC ZMYND10 AASS TSNAXIP1 ICMT GDPD3 SNX30
ANKRD2 BMF LCN9 SDAD1 GPC5 EPHA8 PTPN14 CIMIP6 CACHD1 AGGF1 POLR1C LOC728392 CLK1 ZNF551 APOE MAB21L4 GALNT6 RAB31 ANKRD39 ELP4 SRPK3 MIA CD83 SACK1B CCNL1
PDGFRA CFAP91 CR1L ADAM29 FGFR3 RPL27A MMACHC CLNK ADAMTS20 ZBTB39 CYTH4 GABPB1 NFATC3 EFHC2 ALDH4A1 ACRV1 TTLL10 USP9X GZMA SEMA6A C10orf53 CEP128 HIGD1C BHLHE23 RWDD2A
LRRC8C SLC25A41 SEPTIN3 KRTCAP3 HOXB13 TRIM66 ZP2 RFX7 SPATA18 SELPLG CYP2F1 KIDINS220 SLC40A1 MAB21L1 FAM227A SLC10A6 RSPH14 MLF1 STOML3 SREBF1 RRAGC TULP3 TM4SF1 COX7B CCN5
NUDT14 ORMDL1 GEN1 CASC3 ODAD1 OR10Q1 MOB3A DRC2 RSBN1 NDRG2 NR2F2 STK25 PDXK MAEA ADAMTS10 WBP2NL ARMC2 TMEM67 TNRC6B AMT LENG9 BACE1 SLC35D2 TEKT1 TNFSF13
SPINK1 ADAD1 NR2C2 BACE2 CSF3R PDAP1 FANCD2 WWTR1 ORMDL2 ADCY7 ATG2B COMTD1 AKNA CASP6 HACD4 LIMS2 MAP3K19 DNAH5 TMEM190 IQCF5 D2HGDH PNLIP TMEM39A MMP27 DDR1
GPR171 SH3PXD2B GFRA3 SEPTIN12 DNAH9 TRMT13 HCRTR2 EIF4A2 TCEAL7 TWIST2 TFCP2L1 ATP4A SLC61A1 RGS9BP CCL1 PDLIM4 ELP3 TTLL8 SLC35E4 CXCL2 ENTPD1 XYLB LIPT1 WFDC9 KBTBD2
MIPOL1 DVL1 VWA3A RXFP2 SOX9 NBR1 FCN1 SLC25A29 COL11A1 FANCL VAPB GPKOW PGAP4 HARBI1 CPNE3 DMAC2L DRC1 BRMS1L NIPAL3 DNAI3 DNAJC27 LSM12 KLK3 SERPINH1 SSMEM1
ASL TTYH3 TMPRSS11E TMEM204 SPAG5 TXNL4A SLC26A5 HCAR2 PELO SFT2D1 CLPB GNAT2 NNMT C19orf44 DNAH6 LRRC52 MED28 CFAP141 SFXN4 RPL37A RHBG CDK15 ST3GAL6 ZNF804B H2AC15
RPS16 MOK PIK3C2A BBS9 ASB14 MDM4 TTC29 RENBP LOC100505767 NKG7 RBM28 GOLT1A ARID4B CFAP69 OSCP1 EIF3I SIT1 ETNK1 UBXN11 SECISBP2 AGPAT4 MEMO1 FBXO28 TNS4 MCOLN1
UCN DPEP3 SCAMP4 RPL26 GYS2 ICA1L SAXO2 LCTL NYNRIN IGSF10 VASH1 MED12L DYNC2LI1 KLHDC8B NADK2 PTPRM BARD1 PGAP1 THAP4 MTARC1 TTLL9 CCDC187 HEXB CD300C WWP2
BRCA1 TMEM8B GLRA3 SACK1D DCAF11 SNRPD1 YARS2 MICAL3 GREM2 SLF2 LIAT1 C8orf76 NRAP NXPE4 RAB3GAP1 SENP8 GUCY2F ST8SIA3 RASIP1 CD9 DNAI2 SLC6A4 LIPM ANGPTL3 EDNRA
DMBX1 C11orf58 MID2 ZNF8 SRD5A1 FAAP20 RPL6 EP400 ACTL9 ARVCF TSPAN6 RTF1 PRPF4 TH ZMAT2 SPINDOC OGFOD2 OCRL CCDC138 GSPT2 NFKBIL1 PRRG1 PDK3 OAT BICDL2
GABRR2 KIAA0753 PFDN5 AKAP14 KLHL38 LY6G6D RAPSN CDH5 DNAI4 KCNK7 LIF SERPINB8 HMBS ATP13A5 C3orf18 IFT81 AGBL5 MINAR2 TTLL6 URM1 MTNAP1 UBE2G2 HGF RAB11FIP3 STX16
FBXO25 FRMPD2 NUBP2 PLXNA3 BIRC3 BNIPL CRYBA2 OR3A3 FOXJ2 GPR174 FEM1B DNMT3L IGSF1 GIMAP4 MAP3K2 MYOT EIF1AD CASKIN1 AGMO MTA1 ANGPT4 PLPPR1 ARNT PAQR6 MECP2
CLPS HOXA9 SLC6A11 SEMA3F ZNF174 TM7SF3 CCDC97 OR51F2 MAP1S FTMT MAPK15 LONRF3 ARID1B MATCAP1 TMEM121 POFUT1 TRIM63 HDGFL3 ANKS3 HNF4G RPS6 SCRIB TUBB3 TGIF2LX ZNF358
TLCD4 RASSF10 GABRA1 RAN TBXT GRXCR1 PTGS1 AGBL2 MAPK6 GPR17 TMEM222 AXIN2 VAMP5 HPF1 CTRB2 CDHR4 AKAP7 MGRN1 BAHCC1 BLOC1S2 SEM1 SPAG4 DTX1 CHEK2 DOC2A
RUNX2 SLC18A2 RGMA SLC17A9 PRKAA1 CCDC89 ANAPC5 TM2D3 CTRL TAS2R16 DDC FOXJ1 BLZF1 AFDN PAWR NPR2 EPB41L4B IL13RA2 TAF4 SETD5 EFCAB6 AP3B1 AURKA TMEM170A PRSS50
SLC22A17 ZNF585A RBM4 MYCBPAP ACKR3 CD79B TGDS PITHD1 CFAP221 TCERG1 EPHB1 PTK7 TFAP2C ONECUT2 CLIP2 POLG2 VSIG10L ATRIP CEP152 ZNF511 SH3RF1 SAMD4A ROPN1L TRAPPC11 ZNF182
MTMR4 BPIFB4 SPIC HEATR3 DNM1 CDKL4 SCGN DISP1 SCARF2 COL18A1 NT5C2 KBTBD11 WIPI2 HIPK1 CTBP1 MIOX SPIN4 BPIFB3 CHD8 CRELD2 KLF15 FADS2 ZNF569 PLK5 FXN
ARHGEF12 NAT10 CASP2 PPP1R3A TBP HJURP ZMYM3 DCLRE1A HSF4 ADAM17 KDM4C TEKT4 ZBTB7A NBAS AGR3 RIMOC1 MTHFS SLC18A1 SLC35A4 PCDHGC4 KLHL36 PROX2 ECE2 SLC24A4 LIN7C
TRIM40 MAN2C1 IGSF8 ZNF91 ATAD3A ARHGAP5 RRP15 ELMOD3 AGRP CCDC78 RGL1 RECQL5 ZNF354B OBI1 ANKFN1 NKIRAS2 CRB2 DACT1 DNALI1 EVX1 FBXL8 CDK12 SRSF3 TCTN2 DNAH11
UBXN10 PCDHAC1 FXYD6 CREB3L2 MCCC1 MED1 KIF20A EMC8 ENKUR GPR19 ITIH4 GLRA2 CFAP52 C8orf82 WDR77 FGB KBTBD12 ANAPC1 RPS4Y1 ETV4 TSC22D1 SIRT4 PSMD14 PCDHA3 CCDC27
RHBDD2 RBM11 HAP1 TLCD2 TFPI TRAF3IP2 DNAJC5G MORN5 OR13D1 SPIDR ABCB11 KLC1 RAD23B ATP5F1A ZBTB4 MAST1 LOC102723899 RPL17 FIBIN ERGIC1 SLC1A6 WLS WSB1 SSNA1 AOC3
FAM135A EIF3G ACOT12 FERMT2 PLAAT1 ZNF566 SLC35E3 PNKP CNGA4 CNN3 THY1 WDR48 PPIF TMEM250 SFRP4 RNF166 GABBR1 ECRG4 PTPN1 GABPA RAB33B GON4L FHL1 POU4F1 ABCC10
RARRES2 CGREF1 CEP112 SHROOM1 MAPK12 REN SNRPA1 LFNG CYS1 FLOT2 TRABD DNAJC11 PPP1R3D H2AZ1 NECTIN2 DSG2 SH2B2 DCTN4 ODAPH RADIL OR10W1 IGSF5 DCAF12L2 TAPT1 KIF24
KREMEN1 MAPK8IP3 MAB21L3 OR52D1 VGLL2 ZNF664 SYNJ2BP SAXO4 ACP7 CTNNA1 HPDL FSIP1 CDK9 ITPKB POLR3K GNAI3 USP7 ALG10 GANAB UTP18 E2F6 SERPINA7 CYTIP ZNF474 DNAH14
SSRP1 HJV RXFP3 NKAIN2 GORASP1 SKA2 CRYBG1 SGMS1 ZNF595 GJD3 RHOBTB1 TOR4A TAF3 GTPBP8 FKBP10 TSLP IRAG2 E2F5 DDX56 KRT40 KLKB1 MIER1 CUL7 RGS17 USP2
ATP6V1C1 NDUFA5 DYNC2H1 GAP43 CEBPA CDKN2B S100A6 CHD9 CDH13 CYP21A2 C1GALT1C1 VPS4A ADH1C UBE2L3 RCAN3 TMEM52 PYGB CNR2 SRD5A3 STX17 RAPGEF1 LILRB4 ALDH1A3 PROM1 DEF8
TMEM260 PHLPP2 RIPK2 CPA3 C12orf60 PHAX LAX1 GINS1 USP29 SPTSSA BTLA RDH14 ZNF280C APOC2 SORBS3 RGS18 TMEM238 THAP12 CDKL1 ABRACL NPRL3 PTPN21 MBOAT7 CABCOCO1 SLAIN1
GRN OBSCN JADE2 CASP9 RNASE9 DRD5 SYS1 SLC10A2 SEMA7A LETM1 TPI1 MITD1 RTCB NLRC4 KCNJ2 FBXO36 IL17D ATP2B3 GNG5 H1-3 CAPSL FAM89A ZC3H14 PLCG1 SLC25A18
NOL7 DLL1 BCL10 DNTTIP1 TSGA10 CRACR2B CHRDL1 RFX1 ZFHX4 DIP2A ARFGAP2 MIP NHSL1 PRKRA B3GALT4 LSM6 ZNF467 KEAP1 SOX5 BBOX1 SPOUT1 ZC3H12C SLC35B1 EPCIP ID4
LRG1 SOX15 MKI67 GATA1 PHPT1 DOCK6 LRP6 STK36 SPECC1L ARHGAP4 TDRD7 SLC22A23 KLK12 HSF5 TNFRSF21 GFRAL IL36R ADGRF1 ARMC3 CNGA2 IFT46 CACNA2D1 PILRB FAM234B DGKA
ATP13A1 BCAR3 AMY2B PINX1 LRP1 DNAJB13 ODF4 TAC3 ZMIZ2 CAPZA3 ARX NOB1 OVCH2 MTARC2 GTF2H3 TRIM17 MAP3K8 GABRR1 ZNF14 NCAPD3 TMCO1 CUL1 CNIH1 FBXL9P NGB
TUBGCP3 TOM1L2 PRMT2 CHAF1A LMF1 PRPF18 IFT70A FANCI SH2D7 AFP HDAC8 PRPF38A ZNF438 CBFA2T3 PRKACB KCNIP4 PTX4 MXD1 BNC2 SART1 R3HDML WAC ANTXR1 SYT10 DNAH1
CHAF1B STARD4 ATG2A SERPINF1 MPP4 MS4A13 CDH24 COL6A2 UTP3 TIMM13 PCDHB16 UBQLN2 RNF41 ABCC4 STAT5A ACSF3 CFAP161 SEC24A DRC7 USHBP1 CNR1 SHC3 APP SUGP2 MR1
DUSP26 ERAP1 IDH2 AURKC PREX2 PSTPIP1 PPFIA1 BIRC2 LHFPL4 QPCTL ODAD2 SPATA22 HDAC10 EBF1 HMMR FREM2 SLX4 YWHAG PDE3B OPRM1 DNAJB14

Low expression (525):
PLAG1, EQTN, MYLK4, RPS6KB1, FAM13C, DNAJB11, NMT2, ADAMTS7, LYRM2, PPAT, C11orf24, ATP6V1B1, ACOT9, DDAH2, SLC4A11, ANKAR, NCF1, SYCP1, ISX, IL12RB2, MCRS1, OC90, AZIN1, GZMH, SFTPA1,
C3orf70, METTL13, SMYD4, EIF6, NANP, TMTC1, MMP20, SI, LSM11, MGST2, OR4B1, PPFIA2, GLTPD2, TMEM161B, SUGT1, ATF6, XCR1, GCAT, VRK2, ZCCHC24, PROZ, PDZK1IP1, CFAP119, SEC16B, PPP1R9B,
NCOA2, ARB2A, TLCD3A, COXFA4L3, RNF167, TAP1, PSMB7, BCL7C, S100A14, CUL4A, MCEE, SWSAP1, SCMH1, C1orf35, RBP4, ACY3, NMI, SPTLC1, ZSCAN20, SMAD4, PRKD3, LUM, NUDT17, EIF3B, WDR13,
FBRS, SERPINA6, TRMT10C, SYCN, CD7, SARS2, RAPGEF3, MLEC, IL6R, TDRD9, PLEKHO2, GSTM4, NOL11, RFTN2, RBSN, KLK8, IBTK, ABRA, KRT80, GRHL1, DMRT2, ZCCHC8, KCNK15, CFAP107, CEP290,
ADGRA2, DVL2, CTSE, OLFML2B, C2CD4C, KLK7, TARDBP, RCC1L, PPM1L, GPR143, ZNF317, BCHE, PHTF2, CGRRF1, SLC25A20, NOAZFP, TBC1D9, MAP2, USP1, PEAK1, DHX40, XKR4, FKBP14, RTN4RL1, PCDHB15,
GIT1, TIMM50, PGM5, PWP1, GBP7, PNPLA1, CD4, ATP6V0A4, VIPAS39, NCSTN, ZNF507, KLHL31, ADGRG4, FYB2, ELOVL3, REEP6, XRCC6, COQ10B, SOFU1, KRCC1, RPAP2, EDA2R, CCR1, MRPL44, RRP36,
ATF4, CSTF2T, CMIP, ZNF623, MMP19, SPATA21, KGD4, CAP1, ACTG2, HP1BP3, PFKP, PLA2G2C, NAF1, MRPL33, LY6E, ATP1A1, APBA2, SORBS2, UPP1, LIMA1, TBL3, TSSK1B, SLC25A45, APOC4, MRPL43,
FBXO46, PABPC1, HEYL, ASTE1, KPLCE, ZC3H18, CLCA1, HIRA, ECE1, RABGEF1, MAPK4, CIMAP1D, TMEM116, ZDHHC18, LNPK, TSLIG3B, BTAF1, ETV2, CDK5RAP1, UGT2A3, CSRNP2, MAIP1, FOXD2, CRTC2, RETREG1,
LUC7L, CAVIN2, CSNK2A1, CCL21, TEX264, HNRNPU, THRSP, SPMIP3, XPO5, MND1, RAB32, VILL, ASIC5, RAB5IF, MAP3K9, BBLN, APOB, CNTD1, LONP1, RAB3GAP2, NFIA, SERINC1, POLE2, INPP5B, EXOSC6,
TTC13, ITIH2, RBAK, MRGPRX3, NAB1, IKZF3, IQCE, MTMR7, ACSM3, NARS2, MAP7, TRIB1, BIK, RBM22, ERCC3, ZNF148, SHB, MED26, PKD2, USP16, RMND1, KRT24, MKNK2, GDI2, MARK2,
PYCR1, PAX2, HYAL3, TBR1, MSH4, GPN2, GYPC, YAP1, PDZK1, BRI3BP, KLF3, C1QTNF7, H2BC10, TEX56P, SLC6A17, NFKB1, TFDP1, PLEKHA1, BUD23, SCN11A, SIPA1L3, INSIG2, ARF6, EGLN1, DLGAP1,
GBA2, LEFTY1, BOLA3, FYCO1, ORC4, F2RL3, POLR1B, FAM167B, HSD17B12, OTOL1, ARHGAP24, RUNDC1, SEL1L3, ST6GALNAC6, SLC4A5, ZNF296, HERPUD2, OR2V2, PLPPR4, TNNI2, GGT7, FOXR2, DARS2, IRF2, PPP1R3G,
DYDC1, LDLRAP1, SELENOS, NMRK1, EIF3A, RHOH, LCMT2, IL40, LRRC73, TUSC2, SIGLECL1, RASGRP4, ATP5PO, BCL2L11, OTOP3, TXNRD2, DLAT, CHRNA3, KIN, PDPN, MRPL12, SIAH3, NDUFB7, FAHD1, COPE,
SPTBN4, LGR4, TBX2, UHRF2, KRT25, ZKSCAN3, DNAH10, REPS2, ADAD2, R3HDM1, SYTL5, BORCS7, MMRN2, ABHD12, PRRT4, PTGDR2, CMPK1, BRPF1, SLC27A5, CRTAP, SLC22A3, CSNK1A1, SLC10A3, TOR1A, IQGAP2,
SLC7A10, SKIC2, SEPTIN6, TSHZ1, C19orf47, B9D1, ADCY1, OLFM1, TEX35, HARS2, PPP1R3C, CEP95, CXCR3, RNF40, NRIP3, RALB, GNB1, IKBKB, NDUFAF4, TSC22D2, AUNIP, TRPC6, EVC2, STUB1, CCHCR1,
MMP9, FNDC11, LBR, PDE6H, ANAPC11, KIF3B, SCN4A, GPR4, COMT, B3GNT2, NUDT22, STXBP6, ARHGEF9, CUZD1, TRIM54, ARID3A, MFAP4, WDR76, MBNL2, MED7, CHCHD6, RNASE1, MRPS12, FBXL20, XKR5,
PTGER4, SLC39A6, PRMT6, GPR158, ABHD17C, PHYHIPL, BMP8A, AIF1, DLGAP4, METTL6, BRAP, SLC35G1, CDC37, TRIB2, MDFIC, LRRC71, AFG3L2, TSPAN31, B4GALT5, CLTRN, SSC5D, MYOF, ALDH16A1, BDKRB2, MEPCE,
SIAH1, SESN2, C2orf69, UBIAD1, TMEM38B, CTLA4, ZNF32, PACSIN1, SLC35B3, MEN1, ORC5, NOL4, USP6NL, YJU2B, B4GALT3, NIBAN1, ANKRD22, THBS1, USP15, ARHGEF18, CCR3, CALU, SAFB2, IQCC, COCH,
TCIM, CWC27, DDIT4, KHDRBS1, LUC7L2, MMP21, HTRA4, KLHL12, NABP2, ZNF672, CA4, CENATAC, RPL18A, C8A, C1orf53, RASGEF1B, PPP2CA, ACSL4, COG2, APOA2, MAPK8IP2, JAML, TTI2, LRRC61, ZGRF1,
SLC25A22, KCNRG, GGH, JPH1, LSM4, BCL2L13, THBS2, CDK11A, MORC1, CLMP, TADA1, PRR15, GLMP, OR11A1, HAT1, ADORA1, FABP2, ATP6V1G3, FOXF1, GSTK1, SOX30, NR4A1, LRRC58, CYP2U1, PAK6,
SP7, BTBD3, SLC75A1, NSD1, DNAJA1, PWWP2B, STARD8, IL27, MYOZ1, TAS2R39, ASB12, DDX27, SP110, NTMT1, PHF21A, DMAP1, MTMR6, LENEP, BFSP1, TMEM88, MOXD1, NINJ1, SH3BP1, LUZP2, TRMT5

Set: periventricular stratum of m2AD
